Chloranil
Homo sapiens, Harmonizome dataset CTD Gene-Chemical Interactions

Link: http://ctdbase.org/detail.go?type=chem&acc=D002703
Set type: chemical
Association: gene-chemical associations by manual literature curation
Measurement: association by literature curation

Genes (13):
- CAT (catalase)
- FTL (ferritin light chain)
- GPT (glutamic--pyruvic transaminase)
- HMOX1 (heme oxygenase 1)
- IL1B (interleukin 1 beta)
- IL6 (interleukin 6)
- NOS2 (nitric oxide synthase 2)
- NQO1 (NAD(P)H quinone dehydrogenase 1)
- PTGS2 (prostaglandin-endoperoxide synthase 2)
- RELA (RELA proto-oncogene, NF-kB subunit)
- TET1 (tet methylcytosine dioxygenase 1)
- TET2 (tet methylcytosine dioxygenase 2)
- TNF (tumor necrosis factor)
